GOBP_RETROGRADE_TRANSPORT_ENDOSOME_TO_GOLGI
Homo sapiens, MSigDB 2026.2.Hs, GO biological process

retrograde transport, endosome to Golgi

Exact source: GO:0042147

Members (110):
ANKFY1, ARFIP1, ARFRP1, ARL1, ARL8B, ATP9A, BAIAP3, BET1L, BLTP3B, CLN5, CLTC, CLTCL1, DCTN1, DENND2A, DENND5A, DOP1A, DOP1B, EHD3, EIPR1, ERC1, EVI5, GBF1, GCC2, GGA1, GOSR1,
HEATR5A, HEATR5B, LEPROT, LEPROTL1, LRRK2, MAGEL2, MON2, PHETA1, PHETA2, PIKFYVE, PREPL, PRKN, RAB14, RAB29, RAB41, RAB4B, RAB6A, RAB6B, RAB6C, RAB6D, RAB7A, RAB7B, RAB9A, RAB9B, RBSN,
RCSD1, RGP1, RHOBTB3, RIC1, RNF126, RUFY1, SGSM2, SLC66A2, SNX1, SNX12, SNX2, SNX3, SNX32, SNX5, SNX6, SNX8, SORL1, SPAG9, STX10, STX16, STX5, STX6, TBC1D10A, TBC1D10B, TBC1D10C,
TBC1D14, TBC1D17, TBC1D23, TBC1D5, TMEM50A, TMEM50B, TMEM87A, TMEM87B, TMF1, TRAPPC10, TRAPPC2, TRAPPC2B, TRAPPC2L, TRAPPC9, TRIM27, UBE2O, USP7, VAMP3, VPS26A, VPS26B, VPS29, VPS35, VPS51, VPS52, VPS53,
VPS54, VTI1A, VTI1B, WASH3P, WASH6P, WASHC1, WASHC2A, WASHC2C, WIPF3, YKT6
